Gene set: regulation of translation, ncrna-mediated
Species: Homo sapiens
Database: Harmonizome dataset GO Biological Process Annotations
Description: Any process, mediated by small non-coding RNAs, that modulates the frequency, rate or extent that mRNAs are effectively translated into protein. (Gene Ontology, GO_0045974)
Link: http://amigo.geneontology.org/amigo/term/GO:0045974
Set type: biological process
Association: gene-biological process associations from curated gene annotations
Measurement: association by literature curation

Genes (9):
TRIM71, AGO4, AGO2, AGO3, AGO1, ZFP36, TNRC6C, TNRC6A, RBM4
